erythrocyte development (GO:0048821)
Homo sapiens, miEAA, GO Annotations indirect mature

microRNAs (94):
hsa-let-7b-5p, hsa-miR-1-3p, hsa-miR-10a-5p, hsa-miR-1236-3p, hsa-miR-1237-3p, hsa-miR-124-3p, hsa-miR-1248, hsa-miR-1249-5p, hsa-miR-125b-5p, hsa-miR-1289, hsa-miR-129-5p, hsa-miR-137-3p, hsa-miR-140-3p, hsa-miR-149-5p, hsa-miR-16-5p, hsa-miR-1914-3p, hsa-miR-192-5p, hsa-miR-204-5p, hsa-miR-205-5p, hsa-miR-211-5p, hsa-miR-2116-5p, hsa-miR-215-5p, hsa-miR-22-5p, hsa-miR-23b-3p, hsa-miR-24-3p,
hsa-miR-25-3p, hsa-miR-26b-5p, hsa-miR-30a-5p, hsa-miR-30b-5p, hsa-miR-30c-5p, hsa-miR-3127-5p, hsa-miR-3159, hsa-miR-32-5p, hsa-miR-335-5p, hsa-miR-3616-5p, hsa-miR-363-3p, hsa-miR-367-3p, hsa-miR-3692-3p, hsa-miR-378j, hsa-miR-380-5p, hsa-miR-3918, hsa-miR-3940-3p, hsa-miR-423-3p, hsa-miR-4273, hsa-miR-4308, hsa-miR-4327, hsa-miR-4433b-3p, hsa-miR-4445-5p, hsa-miR-452-3p, hsa-miR-4677-5p,
hsa-miR-4690-3p, hsa-miR-4755-5p, hsa-miR-4778-3p, hsa-miR-4793-3p, hsa-miR-4795-5p, hsa-miR-484, hsa-miR-5006-3p, hsa-miR-500a-3p, hsa-miR-508-5p, hsa-miR-5194, hsa-miR-5584-3p, hsa-miR-563, hsa-miR-5685, hsa-miR-5691, hsa-miR-573, hsa-miR-576-3p, hsa-miR-6165, hsa-miR-623, hsa-miR-6512-3p, hsa-miR-6515-5p, hsa-miR-6720-5p, hsa-miR-6738-5p, hsa-miR-6739-3p, hsa-miR-6779-3p, hsa-miR-6782-5p,
hsa-miR-6797-5p, hsa-miR-6805-3p, hsa-miR-6826-3p, hsa-miR-6832-3p, hsa-miR-6839-5p, hsa-miR-6849-3p, hsa-miR-6868-3p, hsa-miR-6875-3p, hsa-miR-6885-3p, hsa-miR-7156-5p, hsa-miR-766-3p, hsa-miR-767-5p, hsa-miR-7703, hsa-miR-7847-3p, hsa-miR-877-3p, hsa-miR-92a-3p, hsa-miR-92b-3p, hsa-miR-93-3p, hsa-miR-96-5p
